KRT26 (Homo sapiens): relations recorded in MSigDB transcription factor motif sets

KRT26 has its expression controlled by ALX1; ATP12A; GFI1; HNF1A; PAX4; TBP; TEF; TRAF4.